Organism: Homo sapiens
Source: Harmonizome dataset InterPro Predicted Protein Domain Annotations
Set type: protein domain
Association: protein-protein domain associations by sequence similarity to domain signatures
Measurement: association by computational motif search

Genes (24):
- FCGRT (Fc gamma receptor and transporter)
- MICA (MHC class I polypeptide-related sequence A)
- ULBP3 (UL16 binding protein 3)
- CD1C (CD1c molecule)
- CD1D (CD1d molecule)
- HLA-G (major histocompatibility complex, class I, G)
- ULBP2 (UL16 binding protein 2)
- HLA-F (major histocompatibility complex, class I, F)
- AZGP1 (alpha-2-glycoprotein 1, zinc-binding)
- PROCR (protein C receptor)
- CD1A (CD1a molecule)
- HLA-C (major histocompatibility complex, class I, C)
- RAET1L (retinoic acid early transcript 1L)
- MR1 (major histocompatibility complex, class I-related)
- CD1E (CD1e molecule)
- RAET1E (retinoic acid early transcript 1E)
- MICB (MHC class I polypeptide-related sequence B)
- CD1B (CD1b molecule)
- HLA-B (major histocompatibility complex, class I, B)
- RAET1G (retinoic acid early transcript 1G)
- HLA-E (major histocompatibility complex, class I, E)
- HLA-A (major histocompatibility complex, class I, A)
- ULBP1 (UL16 binding protein 1)
- HFE (homeostatic iron regulator)

Gene set: MHC class I-like antigen recognition
Link: https://www.ebi.ac.uk/interpro/entry/IPR011161
